Organism: Homo sapiens
Source: TransmiR v3, ChIP-seq

Level 1: binding at a predicted promoter (121):
- hsa-mir-4803
- hsa-mir-3934
- hsa-mir-3660
- hsa-mir-584
- hsa-mir-6124
- hsa-mir-125b-1
- hsa-mir-3190
- hsa-mir-5698
- hsa-mir-4691
- hsa-mir-4796
- hsa-mir-6728
- hsa-mir-3926-2
- hsa-mir-4280
- hsa-mir-661
- hsa-mir-181c
- hsa-mir-1208
- hsa-mir-12136
- hsa-mir-938
- hsa-mir-7850
- hsa-mir-6874
- hsa-mir-6132
- hsa-let-7e
- hsa-mir-1976
- hsa-mir-7847
- hsa-mir-4484
- hsa-mir-3132
- hsa-mir-10526
- hsa-mir-130b
- hsa-mir-4649
- hsa-mir-582
- hsa-mir-4669
- hsa-mir-10396a
- hsa-mir-4668
- hsa-mir-153-1
- hsa-mir-1237
- hsa-mir-7-3
- hsa-mir-4703
- hsa-mir-3605
- hsa-mir-3196
- hsa-mir-4738
- hsa-mir-4732
- hsa-mir-6083
- hsa-mir-301b
- hsa-mir-7846
- hsa-mir-99b
- hsa-mir-3614
- hsa-mir-4252
- hsa-mir-7157
- hsa-let-7c
- hsa-mir-3648-2
- hsa-mir-548u
- hsa-mir-29b-2
- hsa-mir-1302-10
- hsa-mir-4761
- hsa-mir-4746
- hsa-mir-1200
- hsa-mir-568
- hsa-mir-548z
- hsa-mir-4425
- hsa-mir-451a
- hsa-mir-125b-2
- hsa-mir-5188
- hsa-mir-6716
- hsa-mir-4642
- hsa-mir-7113
- hsa-mir-144
- hsa-mir-3679
- hsa-mir-181d
- hsa-mir-8082
- hsa-mir-6073
- hsa-mir-151a
- hsa-mir-4515
- hsa-mir-4737
- hsa-mir-99a
- hsa-mir-3124
- hsa-mir-6825
- hsa-mir-4632
- hsa-mir-6843
- hsa-mir-4793
- hsa-mir-7976
- hsa-mir-1243
- hsa-mir-648
- hsa-mir-2682
- hsa-mir-3925
- hsa-mir-11401
- hsa-mir-3160-1
- hsa-mir-4310
- hsa-mir-3183
- hsa-mir-6741
- hsa-mir-6513
- hsa-mir-203b
- hsa-mir-4420
- hsa-mir-1301
- hsa-mir-12133
- hsa-mir-604
- hsa-mir-3122
- hsa-mir-3622b
- hsa-mir-26b
- hsa-mir-3652
- hsa-mir-649
- hsa-mir-125a
- hsa-mir-486-1
- hsa-mir-6732
- hsa-mir-7854
- hsa-mir-4257
- hsa-mir-3159
- hsa-mir-548aa-2
- hsa-mir-6859-2
- hsa-mir-12118
- hsa-mir-9898
- hsa-mir-6504
- hsa-mir-548o
- hsa-mir-5002
- hsa-mir-6872
- hsa-mir-4672
- hsa-mir-6772
- hsa-mir-8089
- hsa-mir-6859-1
- hsa-mir-4298
- hsa-mir-8086
- hsa-mir-29c

Level 2: binding at a promoter supported by high-throughput data (35):
- hsa-mir-326
- hsa-mir-3115
- hsa-mir-4461
- hsa-mir-4756
- hsa-mir-5692b
- hsa-mir-6827
- hsa-mir-4799
- hsa-let-7a-2
- hsa-mir-6875
- hsa-mir-1302-5
- hsa-mir-711
- hsa-mir-4435-2
- hsa-mir-4774
- hsa-mir-1303
- hsa-mir-614
- hsa-mir-21
- hsa-mir-215
- hsa-mir-3128
- hsa-mir-4506
- hsa-mir-548s
- hsa-mir-6516
- hsa-mir-6766
- hsa-mir-1278
- hsa-mir-4435-1
- hsa-mir-6125
- hsa-mir-4485
- hsa-mir-100
- hsa-mir-6859-3
- hsa-mir-194-1
- hsa-mir-4748
- hsa-mir-638
- hsa-mir-203a
- hsa-mir-640
- hsa-mir-6793
- hsa-mir-4293

Transcription factor: SMARCE1 (SWI/SNF related BAF chromatin remodeling complex subunit E1)
